Curated gene-disease associations, Comparative Toxicogenomics Database
Organism: Homo sapiens

AUTISM, SUSCEPTIBILITY TO, X-LINKED 2: NLGN4X (OMIM 300495)
AUTOIMMUNE DISEASE, MULTISYSTEM, INFANTILE-ONSET, 1: STAT3 (OMIM 615952)
AUTOIMMUNE DISEASE, MULTISYSTEM, INFANTILE-ONSET, 2: ZAP70 (OMIM 617006)
AUTOIMMUNE DISEASE, MULTISYSTEM, WITH FACIAL DYSMORPHISM: ITCH (OMIM 613385)
AUTOIMMUNE DISEASE, SUSCEPTIBILITY TO, 1: FOXD3 (OMIM 607836)
AUTOIMMUNE LYMPHOPROLIFERATIVE SYNDROME, TYPE III: PRKCD (OMIM 615559)
AUTOINFLAMMATION AND AUTOIMMUNITY, SYSTEMIC, WITH IMMUNE DYSREGULATION 1: COPA (OMIM 616414)
AUTOINFLAMMATION WITH ARTHRITIS AND DYSKERATOSIS: NLRP1 (OMIM 617388)
AUTOINFLAMMATION WITH INFANTILE ENTEROCOLITIS: NLRC4 (OMIM 616050)
AUTOINFLAMMATION, ANTIBODY DEFICIENCY, AND IMMUNE DYSREGULATION: PLCG2 (OMIM 614878)
AUTOINFLAMMATION, PANNICULITIS, AND DERMATOSIS SYNDROME, AUTOSOMAL RECESSIVE: OTULIN (OMIM 617099)
AUTOINFLAMMATORY SYNDROME, FAMILIAL, BEHCET-LIKE 1: TNFAIP3 (OMIM 616744)
AXENFELD-RIEGER SYNDROME, TYPE 1: FOXC1 (PMID 14630904); PAX6 (PMID 14630904); PITX2 (PMID 10502778, 10644443, 14623826, 14630904, 15378534)
AXENFELD-RIEGER SYNDROME, TYPE 3: FOXC1 (OMIM 602482)
Aarskog Syndrome: FGD1 (PMID 10930571, 11093277, 14560308, 15327482, 17152066)
Abdominal Pain: IFNA2 (PMID 9234591)
Abdominal obesity metabolic syndrome: PPARA (PMID 15309680)
Aberrant Crypt Foci: APC (PMID 14507667); CTNNB1 (PMID 10965019, 12351151, 14507667); GCG (PMID 22323126)
Abetalipoproteinemia: MTTP (OMIM 200100)
Ablepharon macrostomia syndrome: TWIST2 (OMIM 200110)
Abortion, Threatened: PIBF1 (PMID 15760377)
Abruptio Placentae: BHMT (PMID 17376725); MTHFD1 (PMID 15633187); NOS3 (PMID 11354626)
Abruzzo Erickson syndrome: TBX22 (OMIM 302905)
Absence of tibia with polydactyly: ZRS (OMIM 188740)
Absent corpus callosum cataract immunodeficiency: EPG5 (PMID 23222957)
Absent radii and thrombocytopenia: RBM8A (PMID 22366785)
Acanthosis Nigricans: AHR (PMID 27869817)
Acatalasia: CAT (PMID 11001624, 11117918, 1551654, 2308162, 26074427); CAT (PMID 11001624, 11117918, 1551654, 2308162, 26074427)
Acetyl-Coa Carboxylase Deficiency: ACACA (OMIM 613933)
Achalasia Addisonianism Alacrimia syndrome: AAAS (PMID 17853339, 23315990)
Acheiropodia: LMBR1 (OMIM 200500)
Achondrogenesis type 1A: TRIP11 (OMIM 200600)
Achondrogenesis type 1B: SLC26A2 (OMIM 600972)
Achondrogenesis type 2: COL2A1 (PMID 7741714)
Achondroplasia: FGFR3 (OMIM 100800, 616482)
Achromatopsia 2: CNGA3 (OMIM 216900)
Achromatopsia 3: CNGB3 (OMIM 262300)
Achromatopsia 4: GNAT2 (OMIM 613856)
Acid Phosphatase Deficiency: ACP2 (OMIM 200950)
Acidemia, isovaleric: IVD (OMIM 243500)
